Organism: Homo sapiens
Source: Probes & Drugs

Targets (5):
- HDAC11 (histone deacetylase 11): cellular pActivity 6.18
- HDAC1 (histone deacetylase 1): cellular pActivity 5.98
- HDAC2 (histone deacetylase 2): cellular pActivity 5.44
- HDAC8 (histone deacetylase 8): cellular pActivity 7.0
- HDAC6 (histone deacetylase 6): cellular pActivity 7.96

Compound: PMID29671355-Compound-13
